Organism: Bos taurus
Source: Gene Ontology annotations
Aspect: molecular function
Evidence codes: IEA electronic annotation

Genes annotated directly (1):
- CBLIF (cobalamin binding intrinsic factor): enables, IEA

GO term: cargo receptor ligand activity
The activity of a gene product that interacts with a cargo receptor and initiates endocytosis.
Identifier: GO:0140355
Parent terms: is a protein binding
